microRNA set: mir-3074
Species: Mus musculus
Database: miEAA, miRBase Family precursor

microRNAs (2):
- mmu-mir-3074-1
- mmu-mir-3074-2
